Gene set: positive regulation of cell differentiation (GO:0045597)
Species: Danio rerio
Database: FishEnrichr library GO Biological Process 2018
Set type: genes annotated to a Gene Ontology biological process

Genes (28):
junba, csf3b, nelfe, junbb, rbm24a, loxl2a, crebl2, myd88, sox9b, supt5h, tlr4bb, csf3a, sox6, nelfb, dlx1a, jund, stat5a, nudt21, loxl2b, atraid, jun, alx1, sox9a, csf3r, carm1,
june, tnfrsf1b, sox5
